menadione
Homo sapiens, DSigDB

Evidence: PubChem bioassay activity

Targets (27):
- BLM (BLM RecQ like helicase): Potency 17.7828 uM
- ATXN2 (ataxin 2): Potency 10.0 uM
- CYP19A1 (cytochrome P450 family 19 subfamily A member 1): Potency 19.3312 uM
- ESR1 (estrogen receptor 1): ER Potency (uM) 28.1796 uM; Potency 29.8493 uM
- CYP2C19 (cytochrome P450 family 2 subfamily C member 19): Potency 2.5119 uM
- PPARD (peroxisome proliferator activated receptor delta): Potency 33.4889 uM
- AR (androgen receptor): Potency 30.6379 uM
- TDP1 (tyrosyl-DNA phosphodiesterase 1): Potency 4.6109 uM; Potency 8.1995 uM; Potency 20.5962 uM
- TP53 (tumor protein p53): Potency 10.0 uM; Potency 25.1189 uM
- MAPT (microtubule associated protein tau): Potency 5.0119 uM; Potency 15.8489 uM
- CFTR (CF transmembrane conductance regulator)
- ALDH1A1 (aldehyde dehydrogenase 1 family member A1): Potency 14.1254 uM
- GAPDH (glyceraldehyde-3-phosphate dehydrogenase)
- NFE2L2 (NFE2 like bZIP transcription factor 2): Potency 9.4384 uM; Ratio Potency (uM) 9.9977 uM
- PLIN5 (perilipin 5): IC50 9.468 uM
- AHR (aryl hydrocarbon receptor): AhR Potency (uM) 5.30804 uM; Potency 6.6824 uM; AhR Potency (uM) 17.2289 uM; Potency 24.3365 uM
- HBB (hemoglobin subunit beta): Potency 12.5893 uM
- GSTO1 (glutathione S-transferase omega 1)
- PTGER2 (prostaglandin E receptor 2)
- CYP2D6 (cytochrome P450 family 2 subfamily D member 6 (gene/pseudogene)): Potency 7.9433 uM
- ABCB1 (ATP binding cassette subfamily B member 1)
- CYP1A2 (cytochrome P450 family 1 subfamily A member 2)
- ABHD5 (abhydrolase domain containing 5, lysophosphatidic acid acyltransferase): IC50 7.895 uM; IC50 9.468 uM
- EHMT2 (euchromatic histone lysine methyltransferase 2): Potency 7.9433 uM; Potency 8.9125 uM; Potency 39.8107 uM
- DRD3 (dopamine receptor D3)
- PLIN1 (perilipin 1): IC50 7.895 uM
- VDR (vitamin D receptor): Potency 3.5481 uM; Potency 7.9433 uM
